cytoplasmic stress granule assembly
Caenorhabditis elegans, Gene Ontology annotations

The aggregation, arrangement and bonding together of proteins and RNA molecules to form a cytoplasmic stress granule.

Identifier: GO:0034063
Parent terms: is a membraneless organelle assembly
Aspect: biological process
Evidence codes: IBA biological aspect of ancestor; IMP mutant phenotype

Genes annotated directly (1):
- gcn-2 (Eukaryotic translation initiation factor 2-alpha kinase gcn-2): involved in, IMP PMID:25061667

Genes annotated directly: involved in, IBA (6):
- atx-2 (Ataxin-2 homolog;Sm domain-containing protein)
- car-1 (Protein LSM14 homolog car-1)
- cgh-1 (ATP-dependent RNA helicase cgh-1)
- gtbp-1 (Ras GTPase-activating protein-binding protein gtbp-1)
- tiar-1 (Cytotoxic granule-associated RNA binding protein tiar-1;RRM domain-containing protein)
- tiar-2 (RRM domain-containing protein)
